Organism: Homo sapiens
Source: RegNetwork

Targets (9):
CNOT3 MSMB BTG1 PMP22 BTG2 CNOT6 CNOT1 CNOT2 CNOT4

Regulator: CNOT8 (CCR4-NOT transcription complex subunit 8)
